Compound: PD232717
Species: Homo sapiens
Database: Probes & Drugs

Targets (18):
- ALDH1A1 (aldehyde dehydrogenase 1 family member A1): biochemical pActivity 4.5
- HTT (huntingtin): biochemical pActivity 5.0
- NPSR1 (neuropeptide S receptor 1): biochemical pActivity 4.6
- MAPT (microtubule associated protein tau): biochemical pActivity 5.1
- FTL (ferritin light chain): biochemical pActivity 4.5
- CYP3A4 (cytochrome P450 family 3 subfamily A member 4): biochemical pActivity 5.0
- GFER (growth factor, augmenter of liver regeneration): biochemical pActivity 5.83
- CYP2C9 (cytochrome P450 family 2 subfamily C member 9): biochemical pActivity 4.4
- MEN1 (menin 1): biochemical pActivity 5.5
- HPGD (15-hydroxyprostaglandin dehydrogenase): biochemical pActivity 4.5
- KDM4E (lysine demethylase 4E): biochemical pActivity 4.5
- CYP1A2 (cytochrome P450 family 1 subfamily A member 2): biochemical pActivity 5.1
- RAB9A (RAB9A, member RAS oncogene family): biochemical pActivity 6.25
- KMT2A (lysine methyltransferase 2A): biochemical pActivity 5.5
- SMN1 (survival of motor neuron 1, telomeric): biochemical pActivity 4.9
- RORC (RAR related orphan receptor C): biochemical pActivity 4.82
- CYP2C19 (cytochrome P450 family 2 subfamily C member 19): biochemical pActivity 4.4
- NPC1 (NPC intracellular cholesterol transporter 1): biochemical pActivity 6.1
